increased platelet cell number
Mus musculus (genes given as human orthologs), Harmonizome dataset MPO Gene-Phenotype Associations

Link: http://www.informatics.jax.org/searches/Phat.cgi?id=MP:0005505
Set type: phenotype
Association: gene-phenotype associations from phenotyping studies of knockout mice
Measurement: association by various assays depending on phenotype

Genes (55):
ABRAXAS2, ADD1, ANK1, ANXA7, ATP4A, BACH2, BAG1, BAK1, BMAL1, CBL, CLEC10A, CLIC1, CLK1, COL4A3, DCC, DZANK1, ENC1, EP300, FBXO7, FGF2, FLT3, HBA1, HBP1, HBZ, HPRT1,
ITGB2, JAK2, KIT, LAIR1, MDM4, MPL, MYB, MYSM1, NDFIP2, NGFR, NLRP3, NPM1, NQO2, PF4, PIK3C2A, RRM2B, RTBDN, SH2B3, SIRT2, SLC19A2, STEAP3, SUZ12, THBS2, TPMT, TTC7A,
TWF1, WTAP, XBP1, ZC3H12A, ZFP36
